Organism: Mus musculus
Source: Gene Ontology annotations
Aspect: biological process
Evidence codes: IBA biological aspect of ancestor; IEA electronic annotation; IMP mutant phenotype; ISO sequence orthology; ISS sequence or structural similarity

Genes annotated directly (4):
- Asl (argininosuccinate lyase): involved in, IMP PMID:22081021; IEA; ISS; IBA; 1 more
- Ass1 (argininosuccinate synthetase 1): involved in, IEA; ISS; IBA; ISO
- Nags (N-acetylglutamate synthase): involved in, IEA; IBA
- Otc (ornithine transcarbamylase): involved in, IBA

GO term: L-arginine biosynthetic process
The chemical reactions and pathways resulting in the formation of arginine, 2-amino-5-(carbamimidamido)pentanoic acid.
Identifier: GO:0006526
Synonyms: arginine anabolism; arginine biosynthesis; arginine formation; arginine synthesis
Parent terms: is a arginine metabolic process; is a glutamate family amino acid biosynthetic process
